# PMC12088757-BLOODA_ADV-2024-015577-mmc2.pdf-1-BCL6-NA_BCL6

Organism: Homo sapiens
Source: Harmonizome dataset Rummagene Transcription Factor Associations 2026
Set type: transcription factor
Association: gene-transcription factor associations from automated text-mining of biomedical literature
Measurement: association by text-mining

Genes (13):
- BTK (Bruton tyrosine kinase)
- CD274 (CD274 molecule)
- CCND3 (cyclin D3)
- CARD11 (caspase recruitment domain family member 11)
- CD70 (CD70 molecule)
- CDKN2B (cyclin dependent kinase inhibitor 2B)
- CD79B (CD79b molecule)
- CD79A (CD79a molecule)
- CDKN2A (cyclin dependent kinase inhibitor 2A)
- BTG1 (BTG anti-proliferation factor 1)
- CD58 (CD58 molecule)
- BRAF (B-Raf proto-oncogene, serine/threonine kinase)
- CHD1 (chromodomain helicase DNA binding protein 1)

Study: PMC12088757
